# hydrolase activity, acting on carbon-carbon bonds, in ketonic substances

Organism: Escherichia coli K-12
Source: Gene Ontology annotations
Aspect: molecular function
Evidence codes: IDA direct assay

Catalysis of the hydrolysis of any carbon-carbon bond in a ketonic substance, a substance containing a keto (C=O) group.

Genes annotated directly (1):
- paaZ (fused 3-oxo-5,6-dehydrosuberyl-CoA semialdehyde dehydrogenase and oxepin-CoA hydrolase): enables, IDA PMID:21296885

Further genes annotated to more specific terms (2):
mhpC, ycgM

Identifier: GO:0016823
Parent terms: is a hydrolase activity, acting on carbon-carbon bonds
Child terms with annotated genes: 2-hydroxy-6-oxonona-2,4-dienedioate hydrolase activity (1); acetylpyruvate hydrolase activity (1); 2-hydroxy-6-oxonona-2,4,7-trienedioate hydrolase activity (1)
